GO term: negative regulation of amyloid precursor protein catabolic process
Species: Bos taurus
Database: Gene Ontology annotations
Description: Any process that stops, prevents or reduces the frequency, rate or extent of amyloid precursor protein catabolic process.
Identifier: GO:1902992
Synonyms: down regulation of amyloid precursor protein breakdown; down regulation of amyloid precursor protein catabolic process; down regulation of amyloid precursor protein catabolism; down regulation of amyloid precursor protein degradation; down regulation of APP catabolic process; down regulation of APP catabolism
Parent terms: is a negative regulation of protein metabolic process; is a regulation of amyloid precursor protein catabolic process
Regulates: negatively regulates amyloid precursor protein catabolic process
Child terms with annotated genes: negative regulation of amyloid-beta formation (8)
Aspect: biological process
Evidence codes: IEA electronic annotation

Genes annotated directly (1):
- SORL1 (sortilin related receptor 1): involved in, IEA

Further genes annotated to more specific terms (7):
- ADAM10 (ADAM metallopeptidase domain 10)
- APOE (apolipoprotein E)
- GGA3 (golgi associated, gamma adaptin ear containing, ARF binding protein 3)
- IGF1 (insulin like growth factor 1)
- PIN1 (peptidylprolyl cis/trans isomerase, NIMA-interacting 1)
- RTN2 (reticulon 2)
- RTN4 (reticulon 4)
